positive regulation of intracellular cholesterol transport
Canis lupus familiaris, Gene Ontology annotations

Any process that activates or increases the frequency, rate or extent of the directed movement of cholesterol within cells.

Identifier: GO:0032385
Synonyms: up regulation of intracellular cholesterol transport; up-regulation of intracellular cholesterol transport; upregulation of intracellular cholesterol transport
Parent terms: is a positive regulation of cholesterol transport; is a positive regulation of intracellular sterol transport; is a regulation of intracellular cholesterol transport
Regulates: positively regulates intracellular cholesterol transport
Child terms with annotated genes: positive regulation of receptor-mediated endocytosis involved in cholesterol transport (4)
Aspect: biological process
Evidence codes: IEA electronic annotation

Genes annotated directly (1):
- SCP2 (sterol carrier protein 2): involved in, IEA

Further genes annotated to more specific terms (4):
ANXA2 LOC100687983 LDLRAP1 A0A8I3S7N3
